Protopolybia exigua: curated Gene Ontology annotations
Source: UniProt-GOA
Evidence codes: EXP inferred from experiment

extracellular region (cellular component, GO:0005576)
- P69035 (Protopolybia-mastoparan-II): located in, EXP PMID:15581688
- P0DM71 (Protopolybiakinin-2): located in, EXP PMID:16815592
- P69034 (Protopolybia-mastoparan-I): located in, EXP PMID:15581688
- P0DM70 (Protopolybiakinin-1): located in, EXP PMID:16815592
- P69036 (Protopolybia-mastoparan-III): located in, EXP PMID:15581688
